ASXL2 (Homo sapiens): relations recorded in curated interaction databases

ASXL2 interacts with ABLIM2 (BioGRID) [PMID 33961781]; ACTG1 (BioGRID) [PMID 36180891]; ACTR2 (BioGRID) [PMID 36180891]; ACTR3 (BioGRID) [PMID 36180891]; AHCY (BioGRID) [PMID 36180891]; AKT1 (BioGRID) [PMID 23431171]; ALB (BioGRID) [PMID 36180891]; ALDH18A1 (BioGRID) [PMID 36180891]; ANXA2 (BioGRID) [PMID 36180891]; APEX1 (BioGRID) [PMID 34079125]; APOA1 (BioGRID) [PMID 36180891]; APOA2 (BioGRID) [PMID 36180891]; APOB (BioGRID) [PMID 36180891]; APP (BioGRID) [PMID 21832049]; ARPC2 (BioGRID) [PMID 36180891]; ARPC3 (BioGRID) [PMID 36180891]; ARPC4 (BioGRID) [PMID 36180891]; ATG4B (BioGRID) [PMID 33995658]; ATIC (BioGRID) [PMID 33995658]; ATN1 (BioGRID) [PMID 16713569]; ATP1A3 (BioGRID) [PMID 36180891]; ATP5F1A (BioGRID) [PMID 36180891]; ATP5F1B (BioGRID) [PMID 36180891]; ATXN1 (BioGRID) [PMID 16713569]; B3GLCT (BioGRID) [PMID 33995658].
ASXL2 interacts with BAP1 (IntAct/BioGRID) [PMID 19615732, 19815555, 20805357, 26186194, 26416890, 27705803 and 6 more]; BRD1 (BioGRID) [PMID 24981860, 31753913]; BRD4 (BioGRID) [PMID 34536441]; BRPF1 (BioGRID) [PMID 18469222, 18794358, 19001415, 24981860]; BRPF3 (BioGRID) [PMID 24981860, 31753913]; C1QBP (BioGRID) [PMID 36180891]; C3 (BioGRID) [PMID 36180891]; CACYBP (BioGRID) [PMID 36180891]; CAD (BioGRID) [PMID 36180891]; CAND1 (BioGRID) [PMID 36180891]; CAPZA1 (BioGRID) [PMID 36180891]; CAPZA2 (BioGRID) [PMID 36180891]; CARM1 (BioGRID) [PMID 36180891]; CASP2 (BioGRID) [PMID 33995658]; CBS (BioGRID) [PMID 36180891]; CBX3 (BioGRID) [PMID 36180891]; CCNB1 (BioGRID) [PMID 26496610]; CCT2 (BioGRID) [PMID 36180891]; CCT3 (BioGRID) [PMID 36180891]; CCT4 (BioGRID) [PMID 36180891]; CCT5 (BioGRID) [PMID 36180891]; CCT6A (BioGRID) [PMID 36180891]; CCT7 (BioGRID) [PMID 36180891]; CCT8 (BioGRID) [PMID 36180891]; CDK1 (BioGRID) [PMID 36180891].
ASXL2 interacts with CENPA (BioGRID) [PMID 34079125]; CLTC (BioGRID) [PMID 36180891]; CMAS (BioGRID) [PMID 33995658]; CNP (BioGRID) [PMID 36180891]; COP1 (BioGRID) [PMID 33995658]; COPG1 (BioGRID) [PMID 36180891]; CPNE3 (BioGRID) [PMID 36180891]; CREBBP (BioGRID) [PMID 15657427, 17697320]; CRK (BioGRID) [PMID 26496610]; CSNK2A1 (BioGRID) [PMID 33961781, 36180891]; CSNK2A2 (BioGRID) [PMID 24981860]; CSNK2B (BioGRID) [PMID 33961781, 35271311]; CTNNB1 (BioGRID) [PMID 34079125]; CTRL (BioGRID) [PMID 33961781]; CUL5 (BioGRID) [PMID 36180891]; DAB2IP (BioGRID) [PMID 33961781]; DAD1 (BioGRID) [PMID 35271311]; DANCR (BioGRID) [PMID 31863900]; DARS1 (BioGRID) [PMID 36180891]; DBNL (BioGRID) [PMID 33995658]; DDB1 (BioGRID) [PMID 36180891]; DDOST (BioGRID) [PMID 35271311]; DDX1 (BioGRID) [PMID 36180891]; DDX17 (BioGRID) [PMID 36180891]; DEK (BioGRID) [PMID 33995658].
ASXL2 interacts with DENR (BioGRID) [PMID 36180891]; DHPS (BioGRID) [PMID 36180891]; DNAJA1 (BioGRID) [PMID 36180891]; DNAJA2 (BioGRID) [PMID 36180891]; DNPEP (BioGRID) [PMID 36180891]; DRG1 (BioGRID) [PMID 36180891]; DUT (BioGRID) [PMID 36180891]; DYNC1I2 (BioGRID) [PMID 36180891]; EEF1A1 (BioGRID) [PMID 36180891]; EEF1B2 (BioGRID) [PMID 36180891]; EEF1D (BioGRID) [PMID 36180891]; EEF1E1 (BioGRID) [PMID 36180891]; EEF1G (BioGRID) [PMID 36180891]; EEF2 (BioGRID) [PMID 36180891]; EFTUD2 (BioGRID) [PMID 36180891]; EIF4A1 (BioGRID) [PMID 36180891]; EIF4E (BioGRID) [PMID 36180891]; EIF4E2 (BioGRID) [PMID 36180891]; ELAVL1 (BioGRID) [PMID 19322201]; ELF1 (IntAct/BioGRID) [PMID 35140242]; ELF2 (IntAct/BioGRID) [PMID 35140242]; ELF4 (IntAct/BioGRID) [PMID 35140242]; EMD (BioGRID) [PMID 36180891]; EN1 (IntAct/BioGRID) [PMID 35140242]; ENO1 (BioGRID) [PMID 36180891].
ASXL2 interacts with EP300 (BioGRID) [PMID 19001415]; ERG (IntAct/BioGRID) [PMID 35140242]; ESR1 (BioGRID) [PMID 17697320]; EXOSC2 (IntAct/BioGRID) [PMID 26496610]; FARSA (BioGRID) [PMID 36180891]; FASN (BioGRID) [PMID 36180891]; FEV (IntAct/BioGRID) [PMID 35140242]; FHL2 (BioGRID) [PMID 33961781]; FLNA (BioGRID) [PMID 36180891]; FOXI1 (IntAct/BioGRID) [PMID 35140242]; FOXK1 (IntAct/BioGRID) [PMID 26186194, 26416890, 27705803, 28514442, 32669118]; FOXK2 (IntAct/BioGRID) [PMID 24748658, 25609649, 26416890, 27705803, 32669118]; GAPDH (BioGRID) [PMID 36180891]; GARS1 (BioGRID) [PMID 36180891]; GATA2 (IntAct/BioGRID) [PMID 35140242]; GDI2 (BioGRID) [PMID 36180891]; GIT1 (BioGRID) [PMID 31863900]; GLUL (BioGRID) [PMID 36180891]; GSR (BioGRID) [PMID 36180891]; GSTM2 (BioGRID) [PMID 36180891]; H1-2 (BioGRID) [PMID 36180891]; H1-3 (BioGRID) [PMID 36180891]; H1-4 (BioGRID) [PMID 36180891]; H2AC20 (BioGRID) [PMID 36180891]; H2AZ1 (BioGRID) [PMID 35271311].
ASXL2 interacts with H2BC12 (BioGRID) [PMID 36180891]; H2BC17 (BioGRID) [PMID 24981860]; H2BC18 (BioGRID) [PMID 33995658]; H2BC21 (BioGRID) [PMID 35271311]; H3-3A (BioGRID) [PMID 36089195]; H3-3B (BioGRID) [PMID 36089195]; H3-4 (BioGRID) [PMID 22713874, 23063713, 23431171]; H3-5 (BioGRID) [PMID 17925393]; H3C1 (BioGRID) [PMID 11742995, 27775714]; H3C10 (BioGRID) [PMID 11742995, 27775714]; H3C11 (BioGRID) [PMID 11742995, 27775714]; H3C12 (BioGRID) [PMID 11742995, 27775714]; H3C13 (BioGRID) [PMID 20581860]; H3C14 (BioGRID) [PMID 20581860]; H3C15 (BioGRID) [PMID 20581860]; H3C2 (BioGRID) [PMID 11742995, 27775714]; H3C3 (BioGRID) [PMID 11742995, 27775714]; H3C4 (BioGRID) [PMID 11742995, 27775714]; H3C6 (BioGRID) [PMID 11742995, 27775714]; H3C7 (BioGRID) [PMID 11742995, 27775714]; H3C8 (BioGRID) [PMID 11742995, 27775714]; H4C1 (BioGRID) [PMID 11742995, 17925393, 23431171, 26625199, 30804502, 36180891]; H4C11 (BioGRID) [PMID 11742995, 17925393, 23431171, 26625199, 30804502, 36180891]; H4C12 (BioGRID) [PMID 11742995, 17925393, 23431171, 26625199, 30804502, 36180891]; H4C13 (BioGRID) [PMID 11742995, 17925393, 23431171, 26625199, 30804502, 36180891].
ASXL2 interacts with H4C14 (BioGRID) [PMID 11742995, 17925393, 23431171, 26625199, 30804502, 36180891]; H4C15 (BioGRID) [PMID 11742995, 17925393, 23431171, 26625199, 30804502, 36180891]; H4C16 (BioGRID) [PMID 11742995, 17925393, 23431171, 26625199, 30804502, 36180891]; H4C2 (BioGRID) [PMID 11742995, 17925393, 23431171, 26625199, 30804502, 36180891]; H4C3 (BioGRID) [PMID 11742995, 17925393, 23431171, 26625199, 30804502, 36180891]; H4C4 (BioGRID) [PMID 11742995, 17925393, 23431171, 26625199, 30804502, 36180891]; H4C5 (BioGRID) [PMID 11742995, 17925393, 23431171, 26625199, 30804502, 36180891]; H4C6 (BioGRID) [PMID 11742995, 17925393, 23431171, 26625199, 30804502, 36180891]; H4C8 (BioGRID) [PMID 11742995, 17925393, 23431171, 26625199, 30804502, 36180891]; H4C9 (BioGRID) [PMID 11742995, 17925393, 23431171, 26625199, 30804502, 36180891]; HADHA (BioGRID) [PMID 36180891]; HAT1 (BioGRID) [PMID 36180891]; HBG1 (BioGRID) [PMID 36180891]; HCFC1 (IntAct/BioGRID) [PMID 26416890, 27705803, 32669118]; HECW2 (BioGRID) [PMID 24163370]; HEMGN (BioGRID) [PMID 24740910]; HGH1 (BioGRID) [PMID 33995658]; HMGA1 (BioGRID) [PMID 35271311]; HMGA2 (BioGRID) [PMID 36180891]; HMGN1 (BioGRID) [PMID 36180891]; HMGN2 (BioGRID) [PMID 36180891]; HMGN5 (BioGRID) [PMID 35271311]; HNF1B (IntAct/BioGRID) [PMID 35140242]; HNF4A (IntAct/BioGRID) [PMID 35140242]; HNRNPA1 (BioGRID) [PMID 36180891].
ASXL2 interacts with HNRNPF (BioGRID) [PMID 36180891]; HNRNPH1 (BioGRID) [PMID 36180891]; HNRNPK (BioGRID) [PMID 36180891]; HNRNPL (BioGRID) [PMID 28611215]; HNRNPU (BioGRID) [PMID 36180891]; HPRT1 (BioGRID) [PMID 36180891]; HRG (BioGRID) [PMID 24981860]; HSD17B10 (BioGRID) [PMID 36180891]; HSP90AA1 (BioGRID) [PMID 36180891]; HSP90AB1 (BioGRID) [PMID 36180891]; HSPA14 (BioGRID) [PMID 36180891]; HSPA1A (BioGRID) [PMID 36180891]; HSPA1B (BioGRID) [PMID 36180891]; HSPA4 (BioGRID) [PMID 19001415]; HSPA5 (BioGRID) [PMID 36180891]; HSPA7 (BioGRID) [PMID 36180891]; HSPA9 (BioGRID) [PMID 36180891]; HSPD1 (BioGRID) [PMID 33995658, 36180891]; HSPH1 (BioGRID) [PMID 36180891]; HUWE1 (BioGRID) [PMID 36180891]; ILF2 (BioGRID) [PMID 36180891]; IMPDH2 (BioGRID) [PMID 36180891]; ING4 (BioGRID) [PMID 24981860]; ING5 (BioGRID) [PMID 16387653, 18794358, 24981860, 26496610, 33961781]; ISOC1 (BioGRID) [PMID 36180891].
ASXL2 interacts with ISX (IntAct/BioGRID) [PMID 35140242]; JADE1 (BioGRID) [PMID 24981860]; JADE2 (BioGRID) [PMID 24981860]; JADE3 (BioGRID) [PMID 24981860]; KAT6B (BioGRID) [PMID 24981860]; KAT7 (BioGRID) [PMID 24981860]; KDM1B (IntAct/BioGRID) [PMID 26186194, 26496610, 27705803, 28514442, 33961781]; KDM6A (BioGRID) [PMID 29785026]; KHSRP (BioGRID) [PMID 36180891]; KMT2A (BioGRID) [PMID 20581860, 23994619]; KMT2C (BioGRID) [PMID 29785026]; KPNA2 (BioGRID) [PMID 36180891]; KPNB1 (BioGRID) [PMID 36180891]; KRBOX4 (IntAct/BioGRID) [PMID 26496610]; KRT1 (BioGRID) [PMID 36180891]; KRT10 (BioGRID) [PMID 36180891]; KRT2 (BioGRID) [PMID 36180891]; KRT9 (BioGRID) [PMID 36180891]; KRTCAP2 (BioGRID) [PMID 35271311]; L1TD1 (BioGRID) [PMID 26496610]; LRPPRC (BioGRID) [PMID 36180891]; MAFK (BioGRID) [PMID 17083329]; MAT2A (BioGRID) [PMID 36180891]; MBD5 (IntAct/BioGRID) [PMID 26186194, 28514442, 33961781, 36180891]; MBD6 (IntAct/BioGRID) [PMID 26186194, 27705803, 28514442, 32296183, 33961781, 36180891].
ASXL2 interacts with MCTS1 (BioGRID) [PMID 36180891]; MEAF6 (BioGRID) [PMID 18794358, 24981860, 28514442, 33961781]; MTAP (BioGRID) [PMID 36180891]; MTCH2 (BioGRID) [PMID 36180891]; MTHFD1 (BioGRID) [PMID 36180891]; MTX2 (BioGRID) [PMID 36180891]; MYC (IntAct/BioGRID) [PMID 35140242]; NCL (BioGRID) [PMID 36180891]; NDUFA10 (BioGRID) [PMID 36180891]; NDUFA5 (BioGRID) [PMID 36180891]; NDUFA8 (BioGRID) [PMID 36180891]; NDUFS1 (BioGRID) [PMID 36180891]; NDUFS3 (BioGRID) [PMID 36180891]; NDUFV1 (BioGRID) [PMID 36180891]; NFYC (IntAct/BioGRID) [PMID 35140242]; NME1 (BioGRID) [PMID 36180891]; NME2 (BioGRID) [PMID 36180891]; NPM1 (BioGRID) [PMID 36180891]; NUCKS1 (BioGRID) [PMID 35271311]; NUDT12 (BioGRID) [PMID 33995658]; NUDT16L1 (BioGRID) [PMID 36180891]; NUDT21 (BioGRID) [PMID 36180891]; NUMA1 (BioGRID) [PMID 35271311]; NUP43 (BioGRID) [PMID 37689310]; OGT (IntAct/BioGRID) [PMID 26416890, 27705803, 32669118].
ASXL2 interacts with ORC2 (BioGRID) [PMID 36180891]; ORC3 (BioGRID) [PMID 36180891]; OST4 (BioGRID) [PMID 35271311]; OSTC (BioGRID) [PMID 35271311]; OTUD3 (BioGRID) [PMID 33995658]; PABPN1 (BioGRID) [PMID 33995658]; PAICS (BioGRID) [PMID 36180891]; PARK7 (BioGRID) [PMID 36180891]; PARP1 (BioGRID) [PMID 36180891]; PAX6 (IntAct/BioGRID) [PMID 35140242]; PCBP1 (BioGRID) [PMID 36180891]; PCBP2 (BioGRID) [PMID 36180891]; PCNA (BioGRID) [PMID 36180891]; PDS5A (BioGRID) [PMID 36180891]; PFDN2 (BioGRID) [PMID 36180891]; PHB2 (BioGRID) [PMID 36180891]; PHF14 (BioGRID) [PMID 26496610]; PHGDH (BioGRID) [PMID 36180891]; PIP4K2C (BioGRID) [PMID 33995658]; PKM (BioGRID) [PMID 36180891]; PML (BioGRID) [PMID 23431171]; PNPLA8 (BioGRID) [PMID 26496610]; PPA2 (BioGRID) [PMID 36180891]; PPIA (BioGRID) [PMID 36180891]; PPP1CC (BioGRID) [PMID 36180891].
ASXL2 interacts with PPP2CA (BioGRID) [PMID 36180891]; PPP2R1A (BioGRID) [PMID 36180891]; PPP2R5C (BioGRID) [PMID 33995658]; PRDX1 (BioGRID) [PMID 36180891]; PRDX2 (BioGRID) [PMID 36180891]; PRDX3 (BioGRID) [PMID 36180891]; PRDX6 (BioGRID) [PMID 36180891]; PRKDC (BioGRID) [PMID 36180891]; PRMT1 (BioGRID) [PMID 36180891]; PRMT5 (BioGRID) [PMID 36180891]; PRNP (BioGRID) [PMID 36543142]; PRPF40A (IntAct/BioGRID/HPRD) [PMID 15231748]; PRPS1 (BioGRID) [PMID 36180891]; PRSS1 (BioGRID) [PMID 36180891]; PSMC3IP (BioGRID) [PMID 36180891]; PSME3 (BioGRID) [PMID 36180891]; PTBP1 (BioGRID) [PMID 36180891]; RAB5B (IntAct/BioGRID) [PMID 26496610]; RAN (BioGRID) [PMID 36180891]; RANGAP1 (BioGRID) [PMID 30021884, 36180891]; RARA (BioGRID) [PMID 36180891]; RBBP4 (BioGRID) [PMID 36180891]; RBMX (BioGRID) [PMID 36180891]; RCC2 (BioGRID) [PMID 36180891]; RERE (BioGRID) [PMID 16713569].
ASXL2 interacts with RIOX2 (BioGRID) [PMID 36180891]; RNPS1 (BioGRID) [PMID 26496610]; RPL10 (BioGRID) [PMID 26496610]; RPL12 (BioGRID) [PMID 36180891]; RPN1 (BioGRID) [PMID 35271311]; RPN2 (BioGRID) [PMID 35271311]; RPS10 (BioGRID) [PMID 36180891]; RPS16 (BioGRID) [PMID 36180891]; RPS18 (BioGRID) [PMID 36180891]; RPS19 (BioGRID) [PMID 36180891]; RPS25 (BioGRID) [PMID 36180891]; RPS27A (BioGRID) [PMID 36180891]; RPS3 (BioGRID) [PMID 36180891]; RPS7 (BioGRID) [PMID 36180891]; RSF1 (BioGRID) [PMID 26496610]; RSU1 (BioGRID) [PMID 36180891]; RTCB (BioGRID) [PMID 36180891]; RTRAF (BioGRID) [PMID 36180891]; RUNX1 (BioGRID) [PMID 11742995, 15331439]; RUVBL1 (BioGRID) [PMID 36180891]; RUVBL2 (BioGRID) [PMID 36180891]; SDHA (BioGRID) [PMID 36180891]; SEC23A (BioGRID) [PMID 36180891]; SEPTIN7 (BioGRID) [PMID 36180891]; SF3A1 (BioGRID) [PMID 36180891].
ASXL2 interacts with SF3A3 (BioGRID) [PMID 33995658]; SF3B2 (BioGRID) [PMID 36180891]; SF3B3 (BioGRID) [PMID 36180891]; SKIC8 (BioGRID) [PMID 36180891]; SLC25A13 (BioGRID) [PMID 36180891]; SLC25A5 (BioGRID) [PMID 36180891]; SLURP1 (IntAct/BioGRID) [PMID 27705803]; SMAD3 (BioGRID) [PMID 34392614]; SMNDC1 (IntAct) [PMID 17353931]; SNRPA1 (BioGRID) [PMID 36180891]; SNRPD1 (BioGRID) [PMID 36180891]; SNRPD2 (BioGRID) [PMID 36180891]; SNRPD3 (BioGRID) [PMID 36180891]; SNU13 (BioGRID) [PMID 36180891]; SSRP1 (BioGRID) [PMID 35271311]; STOML2 (BioGRID) [PMID 36180891]; STT3A (BioGRID) [PMID 35271311]; STT3B (BioGRID) [PMID 35271311]; SYMPK (BioGRID) [PMID 23994619]; TCP1 (BioGRID) [PMID 36180891]; TEAD1 (IntAct/BioGRID) [PMID 35140242]; TLE3 (BioGRID) [PMID 37689310]; TLX1 (IntAct/BioGRID) [PMID 35140242]; TMPO (BioGRID) [PMID 36180891]; TNRC6B (BioGRID) [PMID 26496610].
ASXL2 interacts with TOP3B (BioGRID) [PMID 35748872]; TP53 (BioGRID) [PMID 19001415, 23431171]; TRAF6 (IntAct/BioGRID) [PMID 17353931]; TRIM25 (BioGRID) [PMID 29117863]; TRIM28 (BioGRID) [PMID 36180891]; TRIM65 (BioGRID) [PMID 33995658]; TRMT10C (BioGRID) [PMID 36180891]; TRMT112 (BioGRID) [PMID 36180891]; TTC4 (BioGRID) [PMID 33995658]; TUBA1B (BioGRID) [PMID 36180891]; TUBA1C (IntAct/BioGRID) [PMID 27705803]; TUBB (BioGRID) [PMID 36180891]; TUBB4B (BioGRID) [PMID 36180891]; TUFM (BioGRID) [PMID 36180891]; UBA1 (BioGRID) [PMID 36180891]; UBA52 (BioGRID) [PMID 36180891]; UBB (BioGRID) [PMID 36180891]; UBC (BioGRID) [PMID 26416890, 36180891]; UBE2E1 (BioGRID) [PMID 30349006]; UBE2E2 (BioGRID) [PMID 30349006]; UBE2E3 (BioGRID) [PMID 30349006]; UBE2U (BioGRID) [PMID 19690564]; UQCRC2 (BioGRID) [PMID 36180891]; USP11 (BioGRID) [PMID 36180891]; VCP (BioGRID) [PMID 36180891].
ASXL2 interacts with VDAC1 (BioGRID) [PMID 36180891]; VDAC2 (BioGRID) [PMID 36180891]; VIM (BioGRID) [PMID 36180891]; VIRMA (BioGRID) [PMID 29507755]; VPS35 (BioGRID) [PMID 36180891]; VPS37B (BioGRID) [PMID 36180891]; WDR5 (BioGRID) [PMID 20581860, 36180891]; XRCC6 (BioGRID) [PMID 36180891]; YBX1 (BioGRID) [PMID 36180891]; YWHAE (BioGRID) [PMID 36180891]; YWHAZ (BioGRID) [PMID 36180891]; YY1 (IntAct/BioGRID) [PMID 35140242]; ZBTB2 (BioGRID) [PMID 33301849]; ZRANB1 (BioGRID) [PMID 35944360].